Gene list: Auriculocondylar syndrome ORPHA:137888
Species: Homo sapiens
Database: Enrichr library Orphanet Augmented 2021
Set type: genes associated with a disease
Resource: http://www.orphadata.org/

Genes (103):
ADAM9, AMOTL2, ARHGAP29, ARHGEF28, ARSJ, ASAP2, ASPH, CA12, CAV1, CAV2, CCN1, CCN2, CCND1, COL12A1, CRIM1, CRK, CSNK1A1, CTTNBP2NL, DCBLD2, DDAH1, DKK1, DOCK1, DSTN, EDN1, EFEMP1,
EFNB2, EGFR, ENAH, EPHA2, ERRFI1, EXT1, FAM114A1, FBLIM1, FERMT2, FKBP9, FRMD6, FSTL1, FZD6, GNAI3, GNG12, GPR39, GPRC5A, GPX8, GULP1, ITGA2, ITGA3, ITGAV, ITGB1, KITLG, KRT80,
LAMB1, LAMC2, LRIG3, LURAP1L, LYPD6, MATN3, MET, MID1, MYO10, MYO1B, MYOF, NCKAP1, NTN4, P4HA2, PALLD, PARVA, PAWR, PLCB4, PLK2, PLOD2, PLS3, PPIC, PPP2R3A, PRSS23, PTPN14,
PTPN21, RAI14, RND3, S100A16, SEMA3C, SEPTIN10, SERTAD4, SH3BP4, SH3D19, SHROOM3, SNX7, STC1, TANC1, TEAD1, TFPI2, TGFB2, THBS1, THSD4, TJP1, TM4SF1, TMTC3, TPBG, TPM1, TWF1, UACA,
WWTR1, YAP1, ZNF112
